transition metal ion transport
Mus musculus, Gene Ontology annotations

The directed movement of transition metal ions into, out of or within a cell, or between cells, by means of some agent such as a transporter or pore. A transition metal is an element whose atom has an incomplete d-subshell of extranuclear electrons, or which gives rise to a cation or cations with an incomplete d-subshell. Transition metals often have more than one valency state. Biologically relevant transition metals include vanadium, manganese, iron, copper, cobalt, nickel, molybdenum and silver.

Identifier: GO:0000041
Synonyms: transition metal transport
Parent terms: is a metal ion transport
Child terms with annotated genes: cobalt ion transport (5); copper ion transport (15); iron ion transport (59); manganese ion transport (14); zinc ion transport (35); silver ion transport (1); nickel cation transport (3); vanadium ion transport (1); cadmium ion transport (6); mercury ion transport (2)
Aspect: biological process
Evidence codes: ISO sequence orthology

Genes annotated directly (1):
- Slc11a2 (solute carrier family 11 (proton-coupled divalent metal ion transporters), member 2): involved in, ISO

Further genes annotated to more specific terms (104):
Slc39a8 Slc30a6 Meltf Pgrmc2 Tfr2 Slc31a1 Slc40a1 Steap3 Atp2c2 Slc1a1 Fxn Mmgt2 Atp7a Atox1 Mcoln2 Atp7b Mmgt1 Slc30a7 Rep15 Trpc7 Steap2 Slc39a6 Slc39a7 Steap4 Hpx
Slc39a1 Abcb7 Ryr2 Ftmt Hrh1 Slc30a9 Slc39a14 Scara5 Slc39a5 Slc30a4 Fthl17b Slc41a2 Slc30a2 Flvcr2 Slc30a8 Slc46a3 Tmem165 Hif1a Timd2 Snx3 Fthl17f Slc11a1 Cltc Ltf Abcc5
Slc39a3 Tmem163 Inhca Hfe Abcb6 Trpm3 Slc39a11 Slc39a10 Slc39a13 Slc39a12 Fthl17e Flvcr1 B2m Trf Ap3b1 Slc22a17 Myo1b Slc39a2 Lcn2 Ap3b2 Slc25a28 Slco2b1 Slc30a3 Tfrc Abcc2
Fkbp4 Slc30a10 Arhgap1 Ftdc2 Fthl17a Fth1 Dnm2 Slc30a1 Heph Lmtk2 Mt3 Slc48a1 Trpm7 Slc31a2 Slc30a5 Slc46a1 Slc39a4 Mcoln1 Nectin1 Fthl17c Ftl1 Rab11b Slc25a37 Trpm2 Slc39a9
Sfxn1 Ftdc1 Atp2c1 Ap3d1
